tubulin complex assembly
Rattus norvegicus, Gene Ontology annotations

The aggregation and bonding together of alpha- and beta-tubulin to form a tubulin heterodimer.

Identifier: GO:0007021
Synonyms: tubulin assembly
Parent terms: is a protein-containing complex assembly
Child terms with annotated genes: post-chaperonin tubulin folding pathway (6)
Aspect: biological process
Evidence codes: IBA biological aspect of ancestor; IEA electronic annotation; ISO sequence orthology

Genes annotated directly (6):
- Cryaa (crystallin, alpha A): acts upstream of or within, ISO
- Cryab (crystallin, alpha B): acts upstream of or within, ISO
- Tbca (tubulin folding cofactor A): involved in, IEA; IBA
- Tbcb (tubulin folding cofactor B): involved in, IEA
- Tbcd (tubulin folding cofactor D): involved in, IEA; ISO
- Wdr72 (WD repeat domain 72): acts upstream of or within, ISO

Further genes annotated to more specific terms (3):
Tbcc Tbce Tbcel
